Zaki syndrome
Caenorhabditis elegans, Alliance of Genome Resources disease annotations

A syndrome characterized by developmental delay, progressive microcephaly, short stature, and dysmorphic features including sparse scalp hair, cupped ears, wide nose and mouth, short philtrum, and high-arched palate that has material basis in homozygous or compound heterozygous mutation in the WLS gene on chromosome 1p31.3. Additional variable features may include ocular, skeletal, cardiac, and renal anomalies.

Identifier: DOID:0070473
Synonyms: MICROCEPHALY, PROGRESSIVE, WITH DEVELOPMENTAL DELAY, CUPPED EARS, AND DYSMORPHIC FEATURES; WLS-RELATED CONDITION; WLS SYNDROME; ZKS
Parent terms: is a autosomal recessive disease; is a microcephaly; is a syndrome; is a Congenital Abnormalities; is a Dwarfism; is a Developmental Disabilities
Evidence codes: IEA electronic annotation

Associated genes (1):
- mig-14 (Protein wntless homolog): implicated via orthology, IEA based on WLS (Hsa), Wls (Mmu)
